# transforming growth factor beta receptor activity, type II (GO:0005026)

Organism: Mus musculus
Source: miEAA, GO Annotations indirect mature

microRNAs (6):
- mmu-miR-9-5p
- mmu-miR-196a-5p
- mmu-miR-340-5p
- mmu-miR-324-3p
- mmu-miR-425-5p
- mmu-miR-196b-5p
